OR5K2 (Homo sapiens): relations recorded in curated interaction databases

OR5K2 interacts with MEOX2 (BioGRID) [PMID 32296183].